GO term: box C/D sno(s)RNA 3'-end processing
Species: Schizosaccharomyces pombe
Database: Gene Ontology annotations
Description: Any process involved in forming the mature 3' end of a box C/D RNA molecule.
Identifier: GO:0000494
Synonyms: box C/D RNA 3' end processing
Parent terms: is a sno(s)RNA 3'-end processing; is a box C/D sno(s)RNA processing
Aspect: biological process
Evidence codes: IBA biological aspect of ancestor

Genes annotated directly (2):
- fib1 (fibrillarin): involved in, IBA
- SPOM_SPBC4.02C (rRNA methyltransferase): involved in, IBA
